Human plasma-associated gemycircularvirus replication associated protein (gene: Rep)
Homo sapiens, Enrichr library Virus-Host PPI P-HIPSTer 2020

Set type: human proteins that interact, or are predicted to interact, with a virus or viral protein
Resource: http://phipster.org/

Genes (32):
- ELAVL1 (ELAV like RNA binding protein 1)
- TARS1 (threonyl-tRNA synthetase 1)
- YWHAB (tyrosine 3-monooxygenase/tryptophan 5-monooxygenase activation protein beta)
- KIR3DS1 (killer cell immunoglobulin like receptor, three Ig domains and short cytoplasmic tail 1)
- SUMO1 (small ubiquitin like modifier 1)
- FN1 (fibronectin 1)
- PFAS (phosphoribosylformylglycinamidine synthase)
- EZR (ezrin)
- CDK2 (cyclin dependent kinase 2)
- YWHAQ (tyrosine 3-monooxygenase/tryptophan 5-monooxygenase activation protein theta)
- YWHAZ (tyrosine 3-monooxygenase/tryptophan 5-monooxygenase activation protein zeta)
- UBD (ubiquitin like modifier D)
- VCAM1 (vascular cell adhesion molecule 1)
- SQSTM1 (sequestosome 1)
- SRC (SRC proto-oncogene, non-receptor tyrosine kinase)
- APP (amyloid beta precursor protein)
- SUMO2 (small ubiquitin like modifier 2)
- ATM (ATM serine/threonine kinase)
- CSNK2A1 (casein kinase 2 alpha 1)
- STAT1 (signal transducer and activator of transcription 1)
- STAT3 (signal transducer and activator of transcription 3)
- NPM1 (nucleophosmin 1)
- YWHAE (tyrosine 3-monooxygenase/tryptophan 5-monooxygenase activation protein epsilon)
- SFN (stratifin)
- YWHAH (tyrosine 3-monooxygenase/tryptophan 5-monooxygenase activation protein eta)
- RAD23B (RAD23 nucleotide excision repair protein B)
- YWHAG (tyrosine 3-monooxygenase/tryptophan 5-monooxygenase activation protein gamma)
- UBC (ubiquitin C)
- GRB2 (growth factor receptor bound protein 2)
- TP53 (tumor protein p53)
- HSP90AA1 (heat shock protein 90 alpha family class A member 1)
- MSN (moesin)
